Gene list: GOMF_PHOSPHATIDYLINOSITOL_3_4_5_TRISPHOSPHATE_5_PHOSPHATASE_ACTIVITY
Species: Homo sapiens
Database: MSigDB 2026.2.Hs, GO molecular function
Description: phosphatidylinositol-3,4,5-trisphosphate 5-phosphatase activity
Exact source: GO:0034485

Members (10):
INPPL1, INPP5D, INPP5E, INPP5K, FIG4, INPP5J, SYNJ2, OCRL, SYNJ1, PTPRQ
